Organism: Danio rerio
Source: Gene Ontology annotations
Aspect: molecular function
Evidence codes: IBA biological aspect of ancestor; IEA electronic annotation

Genes annotated directly (2):
- gphra (golgi pH regulator A): enables, IBA
- vdac3: enables, IEA

Further genes annotated to more specific terms (4):
clcn1a, clcn2b, clcn5a, clcn6

GO term: voltage-gated monoatomic anion channel activity
Enables the transmembrane transfer of an anion by a voltage-gated channel. An anion is a negatively charged ion. A voltage-gated channel is a channel whose open state is dependent on the voltage across the membrane in which it is embedded.
Identifier: GO:0008308
Parent terms: is a voltage-gated monoatomic ion channel activity; is a monoatomic anion channel activity
Child terms with annotated genes: voltage-gated chloride channel activity (4)
